SLCO2A1 (Homo sapiens): relations recorded in curated interaction databases

SLCO2A1 interacts with GRB2 (IntAct) [PMID 17474147].